# Forefoot adduction contracture

Organism: Homo sapiens
Source: Human Phenotype Ontology gene annotations

Genes with this phenotype in their diseases (1):
- CACHD1 (cache domain containing 1): Davis-Wells syndrome (OMIM:621566, 1/6)

Identifier: HP:0034680
Parent terms: is a Ankle contracture
